Organism: Mus musculus
Source: Enrichr library Allen Brain Atlas
Set type: genes expressed above or below the brain average in a brain structure
Resource: http://www.brain-map.org/

Up-regulated or higher (301):
4933427D14Rik, Abca4, Abca9, Acaa2, Ace, Adam12, Adcy5, ADH1C, Adora2a, Afp, Ak7, Alpl, Ankfn1, Ano1, Ano2, Apold1, Aqp1, Aqp2, Arhgap25, Arpc5, Atp2b4, B2m, Bhlhb9, Bmp2k, Bok,
Brd1, C11ORF85, C17ORF99, C1d, C1ORF115, C1ORF192, C20ORF96, C2ORF40, C2ORF61, Cacng5, Cacng8, Capsl, Casp2, Catsperg2, Ccdc157, Ccnd2, Cd300e, Cd9, Cdh11, Cdh8, Cdhr4, Cdkl3, Cemip2, Cep70, Cfap65,
Cfh, Chd1, Chmp1b, Chst10, Chst2, Chst3, Cib1, Cldn1, Cldn2, CLEC18B, Clec4d, Clec5a, Clic4, Cnih2, Col15a1, Col23a1, Col6a6, Col8a1, Col9a3, Cotl1, Cox18, Cpne8, Crhr2, Csn2, Ctss,
Ctsz, Cuzd1, Cxcl14, Cxcl5, Cxcr4, Cyld, Dapp1, Dbi, Dek, Dgkb, Dgkg, Diaph1, Dlx2, Dlx6, Dnaaf4, Dnali1, Dock10, Dock4, Dynlrb2, Eci1, Efna4, Efs, Egr4, Eml3, Enc1,
Eno4, Ephx2, Ezr, F13a1, F5, Fam3b, Fam76b, Fem1c, Fgf3, Fgfbp1, Fhad1, Folr1, Foxj1, Frem2, Fut7, Fzd4, Gabpa, Gabrg3, Galnt13, Ghr, Glp1r, Gm2a, Gnai1, Gnal, Gpr88,
Gprc5a, Gprin3, Grk5, Grm1, Grtp1, Gzma, H2ac4, Hmmr, Hnrnph3, Hs3st2, Hsf5, Htr1b, Hunk, Iah1, Id4, Il17re, Il18rap, Ing2, Ivns1abp, Izumo1, Kcng3, Kcnip2, KIAA1804, Kl, Krt18,
Lats2, Lmln, Lmnb1, Lpar1, Lrit1, Lrp10, Lrrc36, Lrrfip1, Ltbp1, Ltk, Man1a, Map3k1, Mapk15, Matn2, Mc3r, Mctp1, Mesp1, Mfrp, Mgmt, Atr, Mmp14, Mob3b, Morc1, Mov10l1, Musk,
Myo10, Myo5b, Naaa, Nalcn, Necab2, Nhs, Nlrp12, Nlrp2, Nmral1, Nr1h4, Nxn, Nxph2, Odad1, Opalin, Otos, P2rx1, Palmd, Pag1, Pbxip1, Pcdhgb7, Pde10a, Pex7, Phactr2, Pim3, Pitpnm3,
Plce1, Plekha7, Pltp, Pnoc, Podnl1, Postn, Ppp1r42, Prc1, Prdm16, Prkcd, Prlr, Ptchd1, Ptn, Ptpdc1, Ptpn11, Rab8b, Rarb, Rarres2, Rbbp6, Rdh5, Reg4, Rerg, Rev3l, Rgs2, Rgs20,
Rhpn1, Ripor2, Rnasel, RNASET2, Rrm2, Rspo1, S1pr1, Saxo4, Sema5a, Serinc5, Shisa6, Slc12a1, Slc13a2, Slc22a2, Slc24a5, Slc35f1, Slc35f4, Slc37a1, Smurf2, Sostdc1, Sowaha, Sox2, Sp8, Spata13, Srd5a2,
Srebf1, Ssh1, Sst, Stat5a, Steap1, Steap4, Styxl2, Sulf2, Syt6, Tbk1, Tbpl1, Tcf12, Tcn2, Polk, Tgfb2, Tgfbr1, Thbs4, TMEM110-MUSTN1, Tmem131l, Tnfsf15, Tpd52l1, Tprkb, Traip, Trem2, Trhde,
Trp53, Trpc4, Trpm3, Tsku, Tspan15, Tspan33, Ttc21a, Ttll8, Ubxn10, Uhrf2, Unc5cl, Uts2, Vax1, Vldlr, Vwa3a, Vwde, Wfdc2, Wfdc9, Wfs1, Whrn, Zdhhc7, Zic1, Zic2, Zic5, ZNF502,
ZNF595

Down-regulated or lower (300):
Aaas, Aars1, Abcc10, Acap1, Adamtsl2, Adgrg2, Adpgk, Adss1, Alg2, Alkbh6, Allc, Ank1, Ankrd16, Ankrd33, Ankrd49, Ankrd9, Anks6, Aoc2, Ap1m1, Ap4b1, Apba1, Arhgap24, Arhgdig, Arl4c, Arsa,
Atp13a4, Atpaf1, Atpaf2, Aurka, Bcat2, Bcl7b, Bcl7c, Bend6, Bfar, C11ORF53, C16ORF92, C1ORF116, C1ORF159, C1ORF233, C1ql4, C3ORF38, C5ORF42, C6ORF136, Cables2, Camta1, Cbln4, Cbr1, Ccdc127, Ccdc136, Ccdc22,
Ccdc70, Ccdc82, Cckar, Ccl19, Cdh22, Cdkn2d, Cep250, Chrna7, Ciao1, Ciapin1, Cited1, Clcn5, Clcn6, Clta, Cops8, Crybb1, Crybb2, Csk, Csnk1g2, Csrnp1, Cxcl16, Cytl1, Dcdc2a, Dennd4b, Denr,
Depdc5, Dexi, Dgcr2, Dhcr7, Dhrs1, Dnajc15, Dpf2, Dtnbp1, Dtx1, Dus1l, Echs1, Edf1, Efhd2, Efna5, Eif2b2, Eif2b3, Eif5a2, Eml2, Epm2a, Ercc4, Fam171a2, Fance, Fasn, Fgd3, Flii,
Flt3, Foxj3, Fzd9, Gadd45gip1, Gal3st4, Gale, Gas2, Gfi1b, Gfm2, Gjd2, Glis2, Glrx, Gnaz, Gng3, Golt1b, Gpaa1, Gpatch3, Gpr174, Gpr68, Gps2, Greb1, Guca1b, Haus8, Hax1, Hdac7,
Hdhd2, Hdlbp, Hes3, Hgsnat, Hmox2, Hoxc11, Ido1, Ier3, Ikbkb, Irf9, Kansl3, Kash5, Kcnc2, Kcnc4, Kcnn1, Kctd9, Kifc1, Kin, Klc2, Klhdc10, Kmt5c, L2hgdh, Lcn8, Ldhd, Lgr5,
Lig1, Lman2, Lrrc24, Lrrc49, Lynx1, M6pr, Mapk9, Marchf2, Mastl, Mbnl3, Mettl6, Mif, Mob2, Mrpl1, Mrpl12, Mrpl13, Mrpl20, Mrpl39, Mrpl51, Mrps12, Mrps18b, Mrps22, Mrps5, Mtf1, Myh14,
Myo1c, N4bp2l1, Naa10, Ndufa5, Ndufa6, Ndufb3, Nefl, Nfkbie, Nhlrc1, Nit2, Nkrf, Nol3, Nr1i3, Nudt9, Nxph4, Or51f2, Pakap, Pank4, Paqr7, Pcdhb16, Pctp, Pcyt1b, Pdk3, Pepd, Pex5,
Pfdn2, Pgap4, Pgbd1, Pigz, Plch2, Plk1, Plscr3, Pnpo, Poglut1, Polr2m, Ppip5k2, Ppm1l, Ppp4r1, Prmt3, Prmt7, Psen2, Rab9b, Rabgef1, Rara, Rassf5, Rbks, Rc3h1, Rgs17, Rimkla, Rims3,
Rmnd1, Rnaseh2a, Rnd1, Rnf170, Romo1, Rpl35a, Rrp12, Rsrc1, Rtn2, S1pr2, Sack1h, Sacm1l, Samd4, Sc5d, Scel, Scn1b, Scnn1g, Sdr39u1, Sec11c, Sec24b, Sele, Sgpp2, Sh2d3c, Sirt3, Slbp,
Slc35e3, Slc35h1, Slc38a1, Slc9a7, Smg6, Smyd2, Snap91, Snrnp40, Sox21, Sprr1a, Spryd4, Spz1, Srp68, Stmn3, Stxbp1, Tas2r139, Tbc1d10b, Tbxas1, Tcerg1, Terf2ip, Tfb1m, Tgfb3, Tmem145, Tmem147, Tmem186,
Tnfrsf12a, Tpra1, Tspan17, Tspan9, Ttbk2, Ttc33, Ttc4, Tubg2, Txnrd3, Ubash3b, Ubfd1, Ubr4, Unc119, Utp11, Vamp1, Vps18, Vwc2, Wnt1, Ywhah, Zfp106, Zfp202, ZNF358, ZNF383, ZNF764, Zzef1

Set: Lateral septal nucleus, caudal (caudodorsal) part
